cel-miR-355
Caenorhabditis elegans, TargetScan Worm 6.2

Method: predicted from conserved seed matches in 3' UTRs; 8mer sites are usually the strongest, then 7mer-m8 and 7mer-A1

Predicted targets with a conserved site (217):
acd-2 aha-1 alg-1 asd-1 atp-5 atz-1 avr-15 B0410.3 bnc-1 brf-1 C05D12.7 C05E11.3 C06E8.5 C06G4.4 C07D10.1 C11E4.4 C14A4.6 C27B7.7 C34B2.11 cah-1 cah-3 cash-1 cdc-25.1 cdc-42 cdc-48.3
ceh-14 ceh-31 cex-1 chd-7 chmp-7 clh-1 clh-2 cox-19 cpn-3 ctsa-1.2 D1086.8 D2005.6 daf-2 daf-6 dbd-5 dbl-1 dcap-2 dig-1 dim-1 din-1 dmd-7 dph-2 drap-1 eef-1A.2 egl-19
egl-20 egl-8 ekl-4 epn-1 evl-20 F02E9.1 F07A5.4 F08F3.1 F09F9.3 F09G8.7 F13D12.3 F13D2.1 F14B8.5 F15A8.7 F16F9.1 F18E9.3 F20G2.3 F25H5.10 F28C6.8 F30F8.10 F32D8.15 F35B12.10 F35C11.5 F46C5.10 F52D10.2
F53A9.9 F54E7.9 F59F5.5 fbn-1 fkb-2 flcn-1 folt-3 frm-3 gcy-13 gcy-28 gcy-35 gdi-1 gfi-2 gld-2 glutaredoxin gon-2 gpa-3 gpla-1 grl-8 gsp-2 gyg-1 ifbp-1 igeg-2 insc-1 inx-6
inx-9 irld-13 isw-1 itm-2 K07F5.15 K08B12.3 K09F6.10 K09H11.9 K10D3.4 K10H10.4 kcc-2 kin-20 lbp-3 ldb-1 lmbr-1 lst-2 M01H9.5 M79.3 magi-1 max-2 mfsd-13.1 mod-1 mrps-24 mvk-1 nas-25
ncs-4 nduf-6 nhr-14 nhr-19 nhr-44 nkb-3 nlp-67 nspg-1 nspg-13 nssp-16 nssp-19 nssp-53 nssp-89 nyn-2 pde-2 pde-4 pdfr-1 pigu-1 pmk-1 pqn-13 pqn-22 ptp-1 R02F11.3 R05H10.3 R09H10.6
R13H4.5 rbc-2 rfgp-2 rpl-27A scpl-3 sek-1 sesn-1 shpk-1 smn-1 spc-1 spp-16 sre-54 srsx-34 srv-1 sulp-4 T01G1.2 T04A8.18 T04F8.2 T05A1.5 T07F12.4 T10H9.8 T16G1.2 T19D7.6 T19H5.4 T22C8.1
T22F3.11 T23G11.7 T23G7.2 T23G7.3 T25D3.3 T26A5.6 Thioredoxin tig-3 tlf-1 tmbi-4 tpa-1 transpeptidase trpp-12 ttm-5 tub-1 twk-49 txt-12 ugt-38 unc-1 unc-120 unc-18 unc-43 unc-52 unc-96 utp-20
vab-10 W02B8.1 W05H9.3 W07G4.5 wdr-46 wnk-1 Y105E8A.24 Y116A8C.43 Y37E11AM.3 Y45F10D.6 Y57G11C.8 Y67A10A.7 Y79H2A.2 zipt-16 ZK686.1 ZK757.1 ZK809.8
